Organism: Homo sapiens
Source: Harmonizome dataset HMDB Metabolites of Enzymes
Set type: metabolite
Association: protein-metabolite associations by manual literature curation
Measurement: association by literature curation

Genes (30):
- LIPG (lipase G, endothelial type)
- CPT2 (carnitine palmitoyltransferase 2)
- LIPE (lipase E, hormone sensitive type)
- PNPLA4 (patatin like domain 4, phospholipase and triacylglycerol lipase)
- MOGAT3 (monoacylglycerol O-acyltransferase 3)
- MGLL (monoglyceride lipase)
- APOC2 (apolipoprotein C2)
- CPT1A (carnitine palmitoyltransferase 1A)
- LPL (lipoprotein lipase)
- MTTP (microsomal triglyceride transfer protein)
- MOGAT1 (monoacylglycerol O-acyltransferase 1)
- PNPLA3 (patatin like domain 3, 1-acylglycerol-3-phosphate O-acyltransferase)
- CEL (carboxyl ester lipase)
- CES1 (carboxylesterase 1)
- LIPA (lipase A, lysosomal acid type)
- PNLIPRP1 (pancreatic lipase related protein 1)
- PNLIPRP3 (pancreatic lipase related protein 3)
- CPT1B (carnitine palmitoyltransferase 1B)
- P4HB (prolyl 4-hydroxylase subunit beta)
- LIPF (lipase F, gastric type)
- PLIN4 (perilipin 4)
- LIPC (lipase C, hepatic type)
- DGAT1 (diacylglycerol O-acyltransferase 1)
- PNLIP (pancreatic lipase)
- MOGAT2 (monoacylglycerol O-acyltransferase 2)
- PLB1 (phospholipase B1)
- DGAT2 (diacylglycerol O-acyltransferase 2)
- PNLIPRP2 (pancreatic lipase related protein 2 (gene/pseudogene))
- GPAT3 (glycerol-3-phosphate acyltransferase 3)
- PNPLA2 (patatin like domain 2, triacylglycerol lipase)

Gene set: TG(18:1(9Z)/18:2(9Z,12Z)/20:4(5Z,8Z,11Z,14Z))[iso6]
Link: http://www.hmdb.ca/metabolites/HMDB05462
